Phenotype: competitive fitness: increased (fluconazole)
Species: Candida albicans SC5314
Database: Candida Genome Database phenotype annotations
Parent terms: is a competitive fitness: increased

Genes whose perturbation gives this phenotype (1):
- ERG251 (Erg251p): null, homozygous diploid, classical genetics, liquid YPAD with low amts FLC, more fit than WT in low concentrations of drug PMID:39078851
